Prp19 complex
Bos taurus, Gene Ontology annotations

A protein complex consisting of Prp19 and associated proteins that is involved in the transition from the precatalytic spliceosome to the activated form that catalyzes step 1 of splicing, and which remains associated with the spliceosome through the second catalytic step. It is widely conserved, found in both yeast and mammals, though the exact composition varies. In S. cerevisiae, it contains Prp19p, Ntc20p, Snt309p, Isy1p, Syf2p, Cwc2p, Prp46p, Clf1p, Cef1p, and Syf1p.

Identifier: GO:0000974
Parent terms: is a protein-containing complex
Aspect: cellular component
Evidence codes: IBA biological aspect of ancestor; IEA electronic annotation; ISS sequence or structural similarity

Genes annotated directly (6):
- CDC5L (cell division cycle 5 like): part of, IEA; ISS; IBA
- CTNNBL1 (catenin beta like 1): part of, IBA; IEA; ISS
- CWC15 (CWC15 spliceosome associated protein homolog): part of, IEA
- HSPA8 (heat shock protein family A (Hsp70) member 8): part of, ISS
- PLRG1 (pleiotropic regulator 1): part of, IBA; IEA
- PRPF19 (pre-mRNA processing factor 19): part of, IEA; ISS; IBA

Genes annotated directly: part of, IBA (4):
CRNKL1, SYF2, RBM22, ISY1
